microRNA set: GO2000780 negative regulation of double strand break repair
Species: Homo sapiens
Database: miEAA, miRWalk GO mature

microRNAs (19):
- hsa-miR-149-5p
- hsa-miR-193b-3p
- hsa-miR-21-5p
- hsa-miR-331-3p
- hsa-miR-18a-3p
- hsa-miR-28-5p
- hsa-miR-484
- hsa-miR-1-3p
- hsa-miR-214-3p
- hsa-miR-615-3p
- hsa-let-7b-5p
- hsa-miR-92a-3p
- hsa-miR-708-3p
- hsa-miR-30a-5p
- hsa-miR-106b-5p
- hsa-let-7e-5p
- hsa-miR-124-3p
- hsa-miR-93-3p
- hsa-miR-93-5p
